# GDP-mannose biosynthetic process

Organism: Homo sapiens
Source: Gene Ontology annotations
Aspect: biological process
Evidence codes: IBA biological aspect of ancestor; IDA direct assay; IEA electronic annotation; IMP mutant phenotype; TAS traceable author statement

The chemical reactions and pathways resulting in the formation of GDP-mannose, a substance composed of mannose in glycosidic linkage with guanosine diphosphate.

Genes annotated directly (6):
- GMPPB (GDP-mannose pyrophosphorylase B): involved in, IMP PMID:26310427; IDA PMID:33986552; TAS; IEA; 1 more
- HK1 (hexokinase 1): involved in, TAS; IEA
- PMM1 (phosphomannomutase 1): involved in, TAS; IEA
- GMPPA (GDP-mannose pyrophosphorylase A): involved in, IDA PMID:33986552; IMP PMID:33986552; IEA
- MPI (mannose phosphate isomerase): involved in, IMP PMID:9525984; TAS; IEA; IBA
- PMM2 (phosphomannomutase 2): involved in, TAS PMID:9140401; IMP PMID:9525984; TAS; IEA

Complexes and other annotated entities (1):
- Mannose-1-phosphate guanyltransferase complex: involved in, IDA PMID:33986552

Identifier: GO:0009298
Synonyms: GDP-mannose anabolism; GDP-mannose biosynthesis; GDP-mannose formation; GDP-mannose synthesis
Parent terms: is a nucleotide-sugar biosynthetic process; is a GDP-mannose metabolic process
